D-amino-acid oxidase activity (GO:0003884)
Homo sapiens, miEAA, GO Annotations indirect mature

microRNAs (21):
hsa-miR-1587, hsa-miR-3147, hsa-miR-3620-5p, hsa-miR-3925-3p, hsa-miR-4269, hsa-miR-4492, hsa-miR-4498, hsa-miR-4645-5p, hsa-miR-4656, hsa-miR-4673, hsa-miR-4674, hsa-miR-4675, hsa-miR-4741, hsa-miR-5001-5p, hsa-miR-5088-3p, hsa-miR-515-5p, hsa-miR-519e-5p, hsa-miR-6715b-5p, hsa-miR-6829-5p, hsa-miR-762, hsa-miR-766-3p
